Gene set: Activated B cell:Undefined
Species: Homo sapiens
Database: Enrichr library CellMarker Augmented 2021
Set type: marker genes of a cell type
Resource: http://biocc.hrbmu.edu.cn/CellMarker/

Genes (100):
AIF1 ALOX5 ALOX5AP ARHGAP25 ARHGAP30 ARHGAP9 BIN2 BTK CCL4 CD180 CD19 CD1C CD300A CD37 CD48 CD52 CD53 CD79A CD79B CD86 CLEC17A CLECL1 CORO1A CSF2RB CTSS
CYBB CYTH4 CYTIP DOCK8 DOK2 DPEP2 EVI2B FCER2 FCGR2B FCGR2C FGD2 FGR GAPT HCK HCLS1 HLA-DRA HVCN1 IGHD IGHM IGKC IKZF1 IL10RA IL2RG IRF8 ITGAL
ITGAM ITGB2 JAML LAPTM5 LAT2 LILRA1 LILRA4 LILRB1 LILRB2 LSP1 LY86 MNDA MPEG1 MS4A1 MS4A14 MYO1F MYO1G NAPSB NCF1 NCF1B NCF1C NCF4 NCKAP1L PARVG PIK3R5
PIK3R6 PLEK PTPRC RASAL3 RNASE6 SASH3 SIGLEC10 SLAMF1 SLAMF6 SNX20 SPI1 STAP1 TAGAP TCL1A TIPE2 TLR10 TLR7 TLR8 TMC8 TRAF3IP3 TYROBP VAV1 VNN2 WAS WDFY4
